Organism: Homo sapiens
Source: Rat Genome Database disease ontology annotations
Evidence codes: EXP inferred from experiment; IAGP association of genotype and phenotype; ISS sequence or structural similarity

Genes annotated directly (9):
- CC2D1A (coiled-coil and C2 domain containing 1A): IAGP from ClinVar PMID:25741868
- GLDC (glycine decarboxylase): IAGP from ClinVar PMID:25741868; IAGP from ClinVar PMID:27799067
- JAKMIP1 (janus kinase and microtubule interacting protein 1): IAGP from ClinVar PMID:27799067
- KDM5C (lysine demethylase 5C): IAGP from ClinVar PMID:27799067
- KMT2D (lysine methyltransferase 2D): IAGP from ClinVar PMID:27799067
- MAP2K2 (mitogen-activated protein kinase kinase 2): IAGP from ClinVar PMID:27799067
- RAI1 (retinoic acid induced 1): EXP from CTD PMID:15459175; IAGP from ClinVar; IAGP from OMIM; 12 more
- SMS (spermine synthase): IAGP from ClinVar PMID:25741868
- ZEB2 (zinc finger E-box binding homeobox 2): IAGP from ClinVar PMID:27799067

Disease: Smith-Magenis syndrome
A chromosomal deletion syndrome that is characterized by mild-to-moderate infantile hypotonia, minor skeletal anomalies, prepubertal short stature, brachydactyly, ophthalmologic and otolaryngologic abnormalities, peripheral neuropathy, developmental delay, cognitive impairment, and behavioral abnormalities that has material basis in a 3.7-Mb interstitial deletion in chromosome 17p11.2 or sometimes by mutations in the RAI1 gene in the same region.
Identifier: DOID:0060768
Synonyms: 17p11.2 microdeletion syndrome; 17p11.2 Monosomy; Chromosome 17p11.2 Deletion Syndrome; SMCR; Smith-Magenis syndrome chromosome region; SMS
Parent terms: is a chromosomal deletion syndrome; is a Chronobiology Disorders; is a Multiple Abnormalities
